Organism: Macaca mulatta
Source: Gene Ontology annotations
Aspect: biological process
Evidence codes: IEA electronic annotation

Genes annotated directly (2):
- ALDOB (aldolase, fructose-bisphosphate B): involved in, IEA
- TKFC (triokinase and FMN cyclase): involved in, IEA

GO term: fructose catabolic process
The chemical reactions and pathways resulting in the breakdown of fructose, the ketohexose arabino-2-hexulose.
Identifier: GO:0006001
Synonyms: fructose breakdown; fructose catabolism; fructose degradation
Parent terms: is a fructose metabolic process; is a hexose catabolic process
